microRNA set: lamin binding (GO:0005521)
Species: Mus musculus
Database: miEAA, GO Annotations indirect mature

microRNAs (37):
mmu-let-7b-5p mmu-miR-136-5p mmu-miR-149-5p mmu-miR-17-5p mmu-miR-1948-3p mmu-miR-210-3p mmu-miR-223-3p mmu-miR-301b-3p mmu-miR-3065-5p mmu-miR-31-5p mmu-miR-329-3p mmu-miR-340-5p mmu-miR-342-3p mmu-miR-344b-3p mmu-miR-362-3p mmu-miR-377-3p mmu-miR-425-5p mmu-miR-466d-5p mmu-miR-466f mmu-miR-466f-3p mmu-miR-466h-5p mmu-miR-466i-3p mmu-miR-466i-5p mmu-miR-466j mmu-miR-466k
mmu-miR-466l-5p mmu-miR-466m-3p mmu-miR-466m-5p mmu-miR-466n-5p mmu-miR-466o-3p mmu-miR-484 mmu-miR-5098 mmu-miR-541-5p mmu-miR-669m-5p mmu-miR-703 mmu-miR-758-3p mmu-miR-9-5p
